Organism: Homo sapiens
Source: miEAA, NPInter mature

microRNAs (43):
hsa-miR-1225-3p, hsa-miR-1260a, hsa-miR-1260b, hsa-miR-1297, hsa-miR-1302, hsa-miR-182-3p, hsa-miR-186-3p, hsa-miR-2115-3p, hsa-miR-26a-2-3p, hsa-miR-26b-3p, hsa-miR-302c-3p, hsa-miR-3065-3p, hsa-miR-3143, hsa-miR-3167, hsa-miR-331-3p, hsa-miR-335-3p, hsa-miR-374a-3p, hsa-miR-374b-3p, hsa-miR-377-3p, hsa-miR-4272, hsa-miR-4274, hsa-miR-4320, hsa-miR-4328, hsa-miR-455-3p, hsa-miR-488-3p,
hsa-miR-500a-3p, hsa-miR-513b-5p, hsa-miR-541-3p, hsa-miR-548a-5p, hsa-miR-548b-3p, hsa-miR-548c-3p, hsa-miR-548d-3p, hsa-miR-548h-5p, hsa-miR-548i, hsa-miR-548j-5p, hsa-miR-548w, hsa-miR-559, hsa-miR-561-3p, hsa-miR-579-3p, hsa-miR-664a-3p, hsa-miR-876-3p, hsa-miR-888-3p, hsa-miR-9-3p

microRNA set: GNPNAT1
